Gene list: short phalanx of the thumb
Species: Homo sapiens
Database: Harmonizome dataset HPO Gene-Disease Associations
Description: Hypoplastic (short) thumb phalanx. (Human Phenotype Ontology, HP_0009660)
Link: http://compbio.charite.de/hpoweb/showterm?id=HP:0009660
Set type: phenotype
Association: gene-phenotype associations by mapping disease genes to disease phenotypes
Measurement: association by data aggregation

Genes (12):
ACVR1, GDF5, SALL4, HOXA13, NOG, PTCH1, PCNT, CANT1, SUFU, SETBP1, PTCH2, IHH
